OSR2 (odd-skipped related transciption factor 2)
Homo sapiens, ChEA3, ARCHS4 co-expression library

Content: the 300 genes whose expression follows the factor's most closely across public RNA-seq samples

Co-expressed genes (300):
TWIST2, ADAM33, FBLN1, CEMIP, CD248, FBLN2, PODN, ADGRA2, PCOLCE, MRGPRF, C1R, DCN, RECK, ACKR4, VASN, MFAP4, PDGFRB, MXRA8, CPZ, SLIT3, PRRX2, C1S, FBLN5, MMP2, CYBRD1,
BDKRB2, COL6A2, TNFRSF11B, IGFBP4, QSOX1, NFATC4, COL6A1, PAMR1, HOXA11, KANK2, COL1A1, CTSK, MRC2, THBS2, ISLR, NID1, FSTL1, SSC5D, EFEMP2, EHD2, DDR2, IL1R1, MXRA5, ADGRD1, MASP1,
TIMP2, LAMB2, FKBP9, COL16A1, TWSG1, MKX, LTBP4, COL1A2, LOXL1, CREB3L1, PTGIS, PSG5, ADAMTS1, CCDC80, WNT5A, SOD3, LAMA4, TMEM119, EVC, EMILIN1, ANGPTL2, COL12A1, GREM1, ADRA2C, SVEP1,
PTK7, GLT8D2, ANTXR1, FBN1, CFD, ADM, PRRX1, MYLK, LOX, NBL1, SERPINH1, PARVA, SELENOM, MYO1C, ECM1, RARG, TBX18, AEBP1, COL15A1, ADAMTS2, LAMC1, CLMP, LRP1, SH3PXD2A, CDH11,
TBX3, SULF1, CAVIN1, LUM, EXT1, PLPP3, RCN3, TRAM2, DRAM1, PCDH18, LIMA1, COL5A1, THY1, NID2, SERPING1, GAS6, ALDH1L2, USP53, A4GALT, FGF7, GDF10, MYL9, THBS1, GPX8, TWIST1,
SYDE1, OLFML1, DKK1, RRAS, WNT2, HEG1, GAS1, PI16, COL6A3, COPZ2, FKBP10, FRMD6, SH2D4A, PLAC9, LAMA2, FAM114A1, TEAD3, CNOT12, LGALS1, DPT, VEGFC, IRS1, MME, TGFB1I1, ABL1,
SNX33, ZCCHC24, IGFBP5, STC2, LPAR1, MARVELD1, CD81, IRAG1, PTX3, GPR176, MEDAG, IGFBP6, PSG10P, CRISPLD2, LAMB1, SORBS3, MYOF, OSR1, TBX5, HDLBP, RHBDF1, COL3A1, AMOTL2, TSPAN4, LAPTM4A,
EVA1B, PCDHGB5, NFIX, LTBP2, MFAP5, IL6ST, CALD1, CLEC3B, TPM4, VIT, ATP2B4, CD151, CKAP4, CRTAP, OSMR, APCDD1, GLIS2, GNA11, HSPB6, SIX5, HSPB1, RAB11FIP5, MFGE8, BAG2, CALU,
SNED1, PRSS12, OAF, VGLL3, ITGBL1, TRIOBP, COL14A1, GNG12, FOXL2, PPIC, TNS2, CXCL12, NR2F2, KPNA7, IFITM3, SNAI2, NIBAN2, NFIC, ADAMTS8, CPXM2, COLEC12, SCARF2, WNT5B, ADAMTS5, LAYN,
DAB2, CAV1, PMP22, KDELR3, TCF21, SHOX2, MEGF6, ZAR1L, MYO1D, MAS1LP1, BCL9L, BMP1, FMOD, LOXL2, CYTH3, AKT1S1, KIRREL1, TEAD1, TUBBP5, FAM180A, CYB5R3, H1-8, RAB3IL1, ARID5B, SDF4,
LRRN4CL, XG, ATP8B2, HOXA10, CAVIN3, P3H3, JDP2, SRPX, LATS2, TBC1D2B, ELN, MKRN6P, ADAMTSL1, ALPK2, CDC42EP2, OGN, TRIP10, TSPAN9, SPARC, S100A13, KRT8, CCBE1, PXDC1, ABI3BP, SH3GL1,
ZP4, LMOD1, TUBB7P, RHOC, PHLDA3, TUBB8P4, LZTS2, TRIP6, HPSE2, TMTC1, NDST1, B3GNT9, SH3D19, ARHGEF17, CENPB, PLXNB2, LRP10, AHRR, PDLIM7, BOD1, TAGLN, ADCY3, PDGFRL, HOXC10, SEPTIN11
